Organism: Homo sapiens
Source: ChEA3 tissue library, breast
Content: genes co-expressed with the factor in samples of this tissue

Co-expressed genes (299):
ZBTB38 PTPN14 PBRM1 TMEM245 ROCK2 KIF5B PHF3 CDC42BPA FNDC3B CEP170 SMC3 TEAD1 PKN2 KIF20B ROCK1 EEA1 APPL1 ZNF644 RFC1 RBFOX2 SLK TNPO1 CENPF BOD1L1 PIBF1
TMF1 ETV1 CUL5 ATRX RAB3GAP2 ZFP91 CNTRL BRWD3 ARHGAP5 SPRED1 EIF2AK4 CEP57 GNG12 EVI5 NIPBL MTMR2 ARHGAP42 SLC17A5 ZFR CENPE UBR2 PJA2 OSBPL8 TLN1 PIKFYVE
SH3GLB1 SKIC3 RB1CC1 NEK7 SEPTIN11 PHIP ASPM ZC3H12C RASAL2 ADAM10 SMAD5 SMC2 EHBP1 CHM ZNF106 ATF6 MKLN1 DPYD HEG1 PARP4 USP9X TOPORS MIER1 CCDC50 AHCTF1
ERBIN ABL2 PRPF40A CHD9 CRYBG3 EPG5 CFAP97 WDR35 USP24 RIF1 KCTD20 ARHGAP29 TPR ATP11B JMJD1C AXL NAB1 FAT4 SMC5 CCSER2 LUZP1 CD2AP PALM2AKAP2 ARL13B PPP1R12A
AP2B1 CLDND1 RLIM DHX29 NPAT SMARCAD1 MAP1B MSN ATF2 CEP97 TAX1BP1 TBC1D23 ACSL4 DIAPH3 LTN1 ZFYVE9 ZMYM1 TBCEL BDP1 ATL3 KDM5A CLOCK OSBPL3 RBM41 SPTBN1
LIMCH1 UHMK1 APC ANLN YOD1 SASS6 KLHL5 YAP1 SRPK1 FCHO2 CTTNBP2NL USP28 AFF4 NCOR1 TCF12 ANTXR2 PHF20L1 RAD50 DCBLD2 CLCN3 CCDC88A TGS1 WASHC4 DYNC1H1 PIGK
NECTIN3 ZBTB44 ALKBH8 UTRN RAI14 DYNC2H1 MIB1 KLF12 NCEH1 CPNE8 LMAN1 NR3C1 ABCA1 PCNX4 NAA15 WRN RAB8B ZNF148 WDFY1 MET OTUD4 BCAT1 MID1 CEP290 ADGRF5
CEP350 PAQR3 DLG1 SLC36A4 GCC2 BACH1 NOC3L GOLGA4 ZMYM4 HYCC1 POT1 ETV5 SMURF2 RPS6KC1 SDAD1 CRIM1 RAB11FIP2 SLMAP LBR CLIC4 PXK CCDC82 KCNQ5 NIPAL3 RASA1
DPY19L1 EIF3A POLK DST DCAF1 PRKD3 CIP2A SMARCA1 DEK NUP98 TARS1 CWF19L2 E2F7 ACO1 SEPTIN10 BRD10 SLC5A3 CASP8AP2 TASOR CREB1 ARHGAP21 PTAR1 WWTR1 AHR PTPRG
LRP6 PALS1 ANKRD17 CDC42EP3 RO60 SAMD8 TUT4 APAF1 ACSL5 PTER PRP4K ANKRD28 C5orf24 FER MTDH CKAP2L KTN1 ASXL2 KPNA6 CPOX TRIP12 MAPK14 CHD1 PIK3CA FAM171A1
SMC6 SRGAP2C CUL4B CDCP1 B4GALT6 ICE1 RECQL DNMBP NEMF MIS18BP1 SYNJ2 ADAM17 DOCK4 ZZZ3 ARHGEF12 MRPS10 SEPTIN7 RC3H2 ARHGEF28 MBNL2 RNMT FRMD6 EXTL2 MAPK1 LNPK
DNAJC13 MAP4K4 ROR1 ARL6 PRKAA1 PHF6 JRKL UACA ANKRD13C KLHL23 PDP1 PRKAR2A CYP2U1 CDC14B DEPDC1 PAFAH1B2 SBNO1 CKAP5 ERAP1 C1GALT1 NIN FXR1 SUZ12 SH2B3

Transcription factor: BBX (BBX high mobility group box domain containing)
